Organism: Homo sapiens
Source: DisGeNET, all sources
Class: Finding

Score 0.1 to 0.3 (121):
ACTB, ARG1, ATP6V1A, ATP6V1E1, ATR, ATRX, BLM, BRAF, BUB1B, CDC42, CDKN1C, CHD1, CREBBP, CTNNB1, CYP27B1, DCX, DHODH, EP300, EPB41, ERCC6, FLNA, GHR, GHSR, GM2A, GUSB,
GYPC, HLA-DQA1, HLA-DQB1, IARS1, INSR, KCNJ6, LIG4, LMNA, MCM4, MECP2, MGAT2, KMT2A, MYH3, SIX6, PCNT, PCYT1A, PLAGL1, POU3F4, MAP2K1, MASP1, PSPH, PTPN11, PURA, PYCR1, ALDH18A1,
PYGL, SLC2A1, SLC4A1, SNRPB, SOX2, SPTA1, SPTB, TAF1, TBCE, TCF4, KDM6A, KMT2D, SMC1A, NAA10, CDK10, CASK, PLOD3, TRIP12, COG1, SEMA3E, CUL7, GINS1, SEC24D, FIG4, WASHC5,
COQ7, TUBB3, COLEC10, EBP, RAB18, DMXL2, TGDS, ATP6V0A2, RAB3GAP2, COG4, SETBP1, CCDC22, PNPLA8, LARP7, NBAS, RTEL1, BNC2, DYM, NDE1, NSUN2, RNPC3, CHD7, VAC14, MBD5, MCTP2,
HDAC8, KIF15, HYMAI, SALL4, ARID1B, PIEZO2, FAM111A, SMOC1, XYLT1, COLEC11, PALB2, CTC1, BRIP1, CYP2R1, DNAJC19, B3GLCT, CKAP2L, ESCO2, NALCN, KIF7, RNU4ATAC

Disease: Postnatal growth retardation
UMLS: C1859778
